Gene set: MP_ABNORMAL_SMALL_INTESTINE_GOBLET_CELL_MORPHOLOGY
Species: Mus musculus
Database: MSigDB 2026.2.Mm, Mammalian Phenotype Ontology
Description: any structural anomaly of the glandular simple columnar epithelial cell found in the mucosal lining of the small intestine, whose primary function is to secrete gel-forming mucins, the major components of mucus
Exact source: MP:0013792

Members (7):
Cftr, Arhgap17, Usp22, Lpo, Tcf7l2, E2f4, Cldn15
